# Hypogonadism cardiomyopathy

Organism: Homo sapiens
Source: Enrichr library Rare Diseases AutoRIF ARCHS4 Predictions
Set type: genes associated with a disease
Resource: https://amp.pharm.mssm.edu/geneshot/

Genes (200):
P4HB, PSMD3, IPO7, FLII, UBR4, CRTAP, FTCD, UBE3C, DLST, SLC25A10, SND1, PACSIN3, FHOD1, DVL1, ABCC1, RRBP1, NDST1, URB1, TMEM63B, SEC61A1, ATG9A, PCYT2, EIF4G1, ARFGEF2, ORM2,
MCM3AP, GALNT2, CPB2, PKM, GAMT, SDF4, F2, ANKRD52, SERPINA4, FGL1, MYBBP1A, ILRUN, ATRN, HDLBP, TAOK2, PROC, SUPT6H, PIEZO1, MOGS, MAN1B1, PC, HPN, APOC4-APOC2, SQSTM1, ALDH4A1,
CARM1, GANAB, AKT1S1, SEC24C, NPLOC4, OGDH, CALR, RUSF1, AKT1, PTPA, LRP5, ATP2A2, BLTP2, SLCO1B1, MYO18A, ESYT1, CLUH, COQ8A, SLC12A4, TEX2, PLG, GCN1, SDHA, BAG6, EIF3B,
SLC22A1, CERS2, C8A, HUWE1, VWA8, SHMT1, FAM120A, HSPA9, SERPINF2, SLC39A14, C4A, STBD1, PRPF8, PHKA1, HMGXB3, OSBP, ETF1, KIF13A, HPD, EIF3C, ACTN4, PABPC4, STEAP3, HIRA, VARS1,
MAT1A, RPN1, INTS1, USP19, AOX1, H6PD, ADIPOR2, NOP9, RP5-966M1.6, CANX, ZDHHC5, NFE2L1, AFG3L2, GLUD1, POR, PAH, ZC3H7B, COPG1, KIF1C, BOK, EPHX1, NOP14, ITIH4, SMG5, SURF4,
HYOU1, CLTC, MFN2, SRPRA, UGGT1, PDIA4, DCAF8, NAGLU, RPTOR, CYP2C9, AMBP, ALB, SLC39A7, RAD23B, ACO1, ESYT2, ACADVL, INCENP, FYCO1, ADAM15, SPR, SETD7, LRPPRC, ISOC2, F11,
BTBD1, DAG1, DHX37, MLEC, LARP1, TBC1D9B, ANO6, DDB1, SLC4A2, DCAF6, ANGPTL3, APOH, USP5, SLC38A10, TMBIM1, NOMO2, NOC2L, CRAT, LRRC59, BSG, PFKFB1, MYO1C, ITIH1, ACSM5, SEC16B,
CLPTM1, HPR, POFUT1, EIF4H, APOC1, LDHD, HAO1, SLC38A3, NUCB1, IARS2, PVR, HTT, TMEM214, VCP, ITIH3, ALDOA, NUP188, CCDC47, PES1, NOMO1, LONP1, ECPAS, PCK2, PRRC2A, MST1
